Disease: hereditary spherocytosis type 2
Species: Danio rerio
Database: Alliance of Genome Resources disease annotations
Description: A hereditary spherocytosis that has material basis in an autosomal dominant mutation of the SPTB gene on chromosome 14q23.3.
Identifier: DOID:0110917
Synonyms: HS2; SPH2; Spherocytosis, Type 2
Parent terms: is a autosomal dominant disease; is a hereditary spherocytosis
Evidence codes: IEA electronic annotation

Associated genes (1):
- sptb (spectrin, beta, erythrocytic): implicated via orthology, IEA based on SPTB (Hsa)
